regulation of voltage-gated calcium channel activity
Mus musculus, Gene Ontology annotations

Any process that modulates the frequency, rate or extent of voltage-gated calcium channel activity.

Identifier: GO:1901385
Synonyms: regulation of depolarization-activated voltage gated calcium channel activity; regulation of depolarization-activated voltage-gated calcium channel; regulation of depolarization-activated voltage-gated calcium channel activity; regulation of voltage gated calcium channel activity; regulation of voltage-dependent calcium channel activity; regulation of voltage-gated calcium ion channel activity
Parent terms: is a regulation of transmembrane transporter activity
Child terms with annotated genes: negative regulation of voltage-gated calcium channel activity (11); positive regulation of voltage-gated calcium channel activity (14)
Aspect: biological process
Evidence codes: IMP mutant phenotype; ISO sequence orthology; ISS sequence or structural similarity

Genes annotated directly (5):
- Stac (src homology three (SH3) and cysteine rich domain): acts upstream of or within, IMP (occurs in myotube) PMID:23818578
- Cacnb2 (calcium channel, voltage-dependent, beta 2 subunit): involved in, ISO
- Cacna1a (calcium channel, voltage-dependent, P/Q type, alpha 1A subunit): involved in, ISO
- Cabp1 (calcium binding protein 1): involved in, ISO
- Hpca (hippocalcin): involved in, ISS; ISO

Further genes annotated to more specific terms (22):
- Oprl1 (opioid receptor-like 1)
- Ehd3 (EH-domain containing 3)
- Stac2 (SH3 and cysteine rich domain 2)
- Dysf (dysferlin)
- S100a1 (S100 calcium binding protein A1)
- Cacna1f (calcium channel, voltage-dependent, alpha 1F subunit)
- Fgf14 (fibroblast growth factor 14)
- Map3k7 (mitogen-activated protein kinase kinase kinase 7)
- Snap25 (synaptosomal-associated protein 25)
- Calm3 (calmodulin 3)
- Cacnb3 (calcium channel, voltage-dependent, beta 3 subunit)
- Nipsnap2 (nipsnap homolog 2)
- Gpr35 (G protein-coupled receptor 35)
- Kcne3 (potassium voltage-gated channel, Isk-related subfamily, gene 3)
- Calm1 (calmodulin 1)
- Stac3 (SH3 and cysteine rich domain 3)
- Cbarp (calcium channel, voltage-dependent, beta subunit associated regulatory protein)
- Cacnb4 (calcium channel, voltage-dependent, beta 4 subunit)
- Kcne1 (potassium voltage-gated channel, Isk-related subfamily, member 1)
- Fmr1 (fragile X messenger ribonucleoprotein 1)
- Cacna2d1 (calcium channel, voltage-dependent, alpha2/delta subunit 1)
- Kcne2 (potassium voltage-gated channel, Isk-related subfamily, gene 2)
